Relations of Homo sapiens ARHGEF2 in curated interaction databases, through Pathway Commons

ARHGEF2 interacts with AKAP1 (BioGRID) [PMID 34079125]; ALK (IntAct/BioGRID) [PMID 35384245]; ANKRD28 (IntAct/BioGRID) [PMID 24255178, 29089450, 35271311]; ANKRD52 (BioGRID) [PMID 29089450]; ANLN (BioGRID) [PMID 31586073]; AP3B1 (BioGRID) [PMID 35831314]; APOO (BioGRID) [PMID 32877691]; ARHGEF1 (BioGRID) [PMID 35831314]; ASAP1 (BioGRID) [PMID 21352810]; ATG16L1 (BioGRID) [PMID 30196744]; AURKAIP1 (IntAct/BioGRID) [PMID 29568061]; AXL (IntAct/BioGRID) [PMID 35384245]; BAG5 (BioGRID) [PMID 32850835]; BCAR1 (BioGRID) [PMID 33001583]; BET1 (IntAct/BioGRID) [PMID 29568061]; BMI1 (IntAct/BioGRID) [PMID 34316702]; CAMSAP1 (BioGRID) [PMID 29089450]; CAMSAP2 (BioGRID) [PMID 29089450]; CAPZA1 (BioGRID) [PMID 35831314]; CAPZB (BioGRID) [PMID 35831314]; CCDC8 (BioGRID) [PMID 24711643]; CCNF (BioGRID) [PMID 33729478, 36114006]; CDC42BPA (BioGRID) [PMID 36736316]; CDC5L (IntAct/BioGRID) [PMID 20467437]; CEP170 (IntAct/BioGRID) [PMID 26638075, 29089450].
ARHGEF2 interacts with CEP170B (BioGRID) [PMID 29089450]; CEP250 (BioGRID) [PMID 23443559]; CFTR (IntAct) [PMID 31324722, 36012204]; CGN (BIND) [PMID 15866167]; CIAO2A (BioGRID) [PMID 33961781]; CIT (BioGRID) [PMID 31586073]; CKAP2 (BioGRID) [PMID 29089450]; CLASP1 (BioGRID) [PMID 29089450]; CLTC (BioGRID) [PMID 35831314]; CNTRL (IntAct/BioGRID) [PMID 26638075]; COPS7A (BioGRID) [PMID 26344197]; CUL3 (BioGRID) [PMID 35563538]; DCLK1 (BioGRID) [PMID 29089450]; DCTN1 (IntAct/BioGRID) [PMID 26638075, 34079125]; DDRGK1 (BioGRID) [PMID 32807901]; DNM2 (BioGRID) [PMID 35831314]; DOCK7 (BioGRID) [PMID 35831314]; DVL1 (BioGRID) [PMID 29089450]; DYNLT1 (BioGRID) [PMID 29089450]; DYRK2 (IntAct) [PMID 32707033]; EEF1AKMT3 (BioGRID) [PMID 33961781]; EFTUD2 (BioGRID) [PMID 28515276]; EGFR (BioGRID) [PMID 24797263]; ELAVL1 (BioGRID) [PMID 19322201]; ERBB2 (IntAct/BioGRID) [PMID 35384245].
ARHGEF2 interacts with ESR1 (IntAct/BioGRID) [PMID 31527615]; ESR2 (BioGRID) [PMID 29509190]; FBXO45 (BioGRID) [PMID 33961781]; FBXO6 (BioGRID) [PMID 22268729]; FBXW7 (BioGRID) [PMID 33658012]; FGFR1 (IntAct/BioGRID) [PMID 35384245]; FGL1 (IntAct/BioGRID) [PMID 26186194, 28514442, 33961781]; FKBP15 (BioGRID) [PMID 35831314]; FLT1 (IntAct/BioGRID) [PMID 35384245]; FLT3 (IntAct/BioGRID) [PMID 35384245]; FLT4 (IntAct/BioGRID) [PMID 35384245]; FOXO3 (IntAct/BioGRID) [PMID 25609649]; FTSJ3 (BioGRID) [PMID 33961781]; FYB1 (IntAct) [PMID 19798671]; FZR1 (BioGRID) [PMID 33306668]; GNB2 (BioGRID) [PMID 37689310]; GTSE1 (BioGRID) [PMID 29089450]; HDAC2 (BioGRID) [PMID 30737378]; HDAC6 (BioGRID) [PMID 35676659]; HDLBP (BioGRID) [PMID 36244648]; HECTD1 (BioGRID) [PMID 33961781]; HMGN2 (BioGRID) [PMID 35831314]; HNRNPCL2 (BioGRID) [PMID 33961781]; HSPA8 (IntAct/BioGRID) [PMID 27684187, 29568061]; IGF1R (IntAct/BioGRID) [PMID 35384245].
ARHGEF2 interacts with KCNE3 (BioGRID) [PMID 33961781]; KIF14 (BioGRID) [PMID 29089450, 31586073]; KIF23 (BioGRID) [PMID 31586073]; KLC2 (BioGRID) [PMID 26344197]; KSR1 (IntAct) [PMID 24525234]; LIN28A (IntAct) [PMID 34816099]; LMBR1L (BioGRID) [PMID 31073040]; LRRC31 (BioGRID) [PMID 33005030]; LURAP1L (BioGRID) [PMID 33961781]; MAP1S (BioGRID) [PMID 29089450]; MAP3K14 (IntAct/BioGRID) [PMID 30833792]; MAP7 (BioGRID) [PMID 29089450]; MAP7D2 (BioGRID) [PMID 29089450]; MAP7D3 (BioGRID) [PMID 29089450]; MAP9 (BioGRID) [PMID 29089450]; MAPK1 (BioGRID) [PMID 18211802, 35831314]; MAPK3 (BioGRID) [PMID 35831314]; MAPRE1 (BioGRID) [PMID 29089450]; MAPRE3 (BioGRID) [PMID 34079125]; MAPT (BioGRID) [PMID 29089450]; MARK2 (IntAct/BioGRID) [PMID 19615732, 21513698, 22072711, 29089450]; MARK3 (IntAct/BioGRID) [PMID 29089450, 32707033]; MARK4 (IntAct/BioGRID) [PMID 14676191]; MECOM (BioGRID) [PMID 30462309]; MERTK (IntAct/BioGRID) [PMID 35384245].
ARHGEF2 interacts with MMS19 (BioGRID) [PMID 22678362]; MOV10 (BioGRID) [PMID 22658674]; MTUS1 (BioGRID) [PMID 29089450]; MYC (IntAct/BioGRID) [PMID 17314511, 17353931, 29467282]; NCK1 (BioGRID) [PMID 29089450]; NEDD1 (BioGRID) [PMID 29089450]; NEDD4 (BioGRID) [PMID 35831314]; NFKBID (IntAct/BioGRID) [PMID 32296183]; NFKBIE (IntAct) [PMID 14743216]; NIN (BioGRID) [PMID 28718761]; NOTCH1 (IntAct/BioGRID) [PMID 23022380]; NR2C2 (BioGRID) [PMID 30463901]; NR3C1 (BioGRID) [PMID 31182584]; NTRK1 (BioGRID) [PMID 25921289]; NUDCD1 (IntAct) [PMID 29021621]; NXF1 (BioGRID) [PMID 22658674]; PAK1 (BioGRID) [PMID 14970201]; PAK4 (IntAct/BioGRID) [PMID 22653441, 29089450]; PAK5 (IntAct/BioGRID) [PMID 28514442, 33961781]; PDGFRB (IntAct/BioGRID) [PMID 35384245]; PDZD11 (BioGRID) [PMID 29089450]; PEX14 (IntAct/BioGRID) [PMID 21525035, 34079125]; PLCG1 (BioGRID) [PMID 19805522]; PLEKHA4 (BioGRID) [PMID 31091453]; PLEKHA5 (BioGRID) [PMID 29089450].
ARHGEF2 interacts with PLK1 (BioGRID) [PMID 25659891]; PLS3 (BioGRID) [PMID 29089450]; PNMA2 (BioGRID) [PMID 33961781]; PPP2CA (IntAct/BioGRID) [PMID 27880917, 35271311]; PPP2CB (IntAct/BioGRID) [PMID 24525234, 27880917]; PPP2R1A (IntAct/BioGRID) [PMID 26496610, 33961781]; PPP2R2A (IntAct) [PMID 24525234]; PPP2R5A (IntAct/BioGRID) [PMID 24525234, 33961781]; PPP2R5B (IntAct/BioGRID) [PMID 24525234, 33961781]; PPP2R5D (BioGRID) [PMID 29089450]; PPP2R5E (IntAct) [PMID 24525234]; PPP6C (IntAct/BioGRID) [PMID 24255178, 27684187, 27880917, 29089450]; PPP6R1 (IntAct/BioGRID) [PMID 24255178, 29089450]; PPP6R2 (BioGRID) [PMID 29089450]; PPP6R3 (BioGRID) [PMID 29089450]; PRDM16 (BioGRID) [PMID 30462309]; PRDX1 (BioGRID) [PMID 26344197]; PRKN (BioGRID) [PMID 35256949, 35509820]; PRMT1 (BioGRID) [PMID 34728620]; PSME3 (BioGRID) [PMID 26344197]; PTBP3 (IntAct) [PMID 22575643]; PTPRF (BioGRID) [PMID 25458010]; PXN (BioGRID) [PMID 24706358, 35831314]; RAC1 (BioGRID) [PMID 11595749]; RAD18 (BioGRID) [PMID 27377895].
ARHGEF2 interacts with RAF1 (BioGRID) [PMID 36244648]; RECQL4 (BioGRID) [PMID 29229926]; RHOA (IntAct/BioGRID) [PMID 9857026, 22072711, 28514442, 31871319, 32296183, 33961781 and 1 more]; RHOB (BioGRID) [PMID 31871319, 34079125]; RIGI (BioGRID) [PMID 32513696]; RNF31 (BioGRID) [PMID 27545878]; ROS1 (IntAct/BioGRID) [PMID 35384245]; RPA1 (BioGRID) [PMID 24332808]; RPA2 (BioGRID) [PMID 24332808]; RPA3 (BioGRID) [PMID 24332808]; RPL26L1 (BioGRID) [PMID 33961781]; RPL35 (BioGRID) [PMID 35271311]; RPP25L (IntAct/BioGRID) [PMID 25416956, 31515488, 32296183, 33961781]; SCLT1 (IntAct/BioGRID) [PMID 26638075]; SFN (IntAct/BioGRID) [PMID 36931259]; SIRT6 (BioGRID) [PMID 34244565]; SKA1 (BioGRID) [PMID 29089450]; SLX4 (BioGRID) [PMID 37071664]; SNRNP70 (BioGRID) [PMID 29802200]; SNW1 (IntAct/BioGRID) [PMID 20467437]; SPSB4 (BioGRID) [PMID 33961781]; SRP54 (BioGRID) [PMID 29089450]; SRSF1 (IntAct) [PMID 19116412]; TAF10 (BioGRID) [PMID 17643375]; TIPARP (BioGRID) [PMID 35439318].
ARHGEF2 interacts with TOP3B (BioGRID) [PMID 35748872]; TRIM36 (BioGRID) [PMID 34079125]; TRIM52 (BioGRID) [PMID 33961781]; TRIM67 (BioGRID) [PMID 36215168]; TULP3 (BioGRID) [PMID 33187986]; UBE2A (BioGRID) [PMID 28031328]; UBXN6 (BioGRID) [PMID 33961781]; UFL1 (BioGRID) [PMID 32807901]; USE1 (IntAct) [PMID 19369418]; USP21 (BioGRID) [PMID 22298430]; VCP (BioGRID) [PMID 23383273]; VIRMA (BioGRID) [PMID 29507755]; VPS33B (BioGRID) [PMID 29778605]; WASHC2A (BioGRID) [PMID 35831314]; WASHC4 (BioGRID) [PMID 35831314]; WASHC5 (BioGRID) [PMID 35831314]; WDR5 (IntAct/BioGRID) [PMID 27705803, 33472061]; WDR83 (IntAct/BioGRID) [PMID 26186194, 28514442, 33961781]; WWP2 (BioGRID) [PMID 31048545]; YWHAB (IntAct/BioGRID) [PMID 24255178, 28514442, 33961781, 36931259]; YWHAE (IntAct/BioGRID) [PMID 35271311, 36931259]; YWHAG (IntAct/BioGRID) [PMID 15324660, 17353931, 28514442, 33961781, 36931259]; YWHAH (IntAct/BioGRID) [PMID 14676191, 28514442, 33961781, 36931259]; YWHAQ (IntAct/BioGRID) [PMID 14970201, 28514442, 29089450, 33961781, 36931259]; YWHAZ (IntAct/BioGRID) [PMID 14970201, 15161933, 22072711, 28514442, 33961781, 35271311 and 1 more].
ARHGEF2 interacts with ZBTB44 (BioGRID) [PMID 33961781]; ZNRF2 (BioGRID) [PMID 33961781]; ZRANB1 (BioGRID) [PMID 35944360].
ARHGEF2 is in a complex with AP3B1 (CORUM) [PMID 23676666]; ARHGEF1 (CORUM) [PMID 23676666]; CAPZA1 (CORUM) [PMID 23676666]; CAPZB (CORUM) [PMID 23676666]; CLTC (CORUM) [PMID 23676666]; DNM2 (CORUM) [PMID 23676666]; DOCK7 (CORUM) [PMID 23676666]; FKBP15 (CORUM) [PMID 23676666]; MAPK1 (CORUM) [PMID 24706358]; MAPK3 (CORUM) [PMID 24706358]; NEDD4 (CORUM) [PMID 23676666]; PI4K2A (CORUM) [PMID 23676666]; PXN (CORUM) [PMID 24706358]; WASHC2A (CORUM) [PMID 23676666]; WASHC4 (CORUM) [PMID 23676666]; WASHC5 (CORUM) [PMID 23676666].